protein sialylation
Mus musculus, Gene Ontology annotations

A protein modification process that results in the addition of a sialic acid unit to the end of an oligosaccharide chain in a glycoprotein.

Identifier: GO:1990743
Parent terms: is a protein modification process; is a sialylation
Aspect: biological process
Evidence codes: IDA direct assay; IMP mutant phenotype; ISO sequence orthology; ISS sequence or structural similarity

Genes annotated directly (4):
- St3gal1 (ST3 beta-galactoside alpha-2,3-sialyltransferase 1): involved in, IMP PMID:10755614; IDA PMID:8144500; ISO
- St6galnac2 (ST6 (alpha-N-acetyl-neuraminyl-2,3-beta-galactosyl-1,3)-N-acetylgalactosaminide alpha-2,6-sialyltransferase 2): involved in, ISS; ISO
- Caln1 (calneuron 1): acts upstream of or within, IMP (occurs in dendrite; has input Ncam1) PMID:37355986
- St6gal1 (beta galactoside alpha 2,6 sialyltransferase 1): involved in, IMP (has input Itgb1) PMID:28031460; ISO
